Organism: Homo sapiens
Source: Enrichr library Elsevier Pathway Collection
Set type: genes taking part in a curated pathway
Resource: http://www.transgene.ru/disease-pathways/

Genes (10):
- HDAC6 (histone deacetylase 6)
- SFPQ (GENE ID 6421)
- UBE2N (ubiquitin conjugating enzyme E2 N)
- PRKN (parkin RBR E3 ubiquitin protein ligase)
- PARK7 (Parkinsonism associated deglycase)
- LRRK2 (leucine rich repeat kinase 2)
- TH (tyrosine hydroxylase)
- TP53 (tumor protein p53)
- CASP6 (caspase 6)
- CYCS (cytochrome c, somatic)

Gene list: PARK7 and LRRK2 in Young Onset Parkinson's Disease
